Cell type: Tumor-reactive CD8+ infiltrating T cell, Undefined, Basal cell carcinoma
Species: Homo sapiens
Database: CellMarker 2.0
Papers: Clonal replacement of tumor-specific T cells following PD-1 blockade. Nature medicine 2019 (PMID 31359002)
Tissue: Undefined
Condition: Basal cell carcinoma

Marker genes (1):
- ENTPD1 (ectonucleoside triphosphate diphosphohydrolase 1): experiment (PMID 31359002)
